Organism: Homo sapiens
Source: Harmonizome dataset GO Biological Process Annotations 2023
Set type: biological process
Association: gene-biological process associations from curated gene annotations
Measurement: association by literature curation

Genes (47):
SLC6A14, SLC38A7, SLC7A1, SLC38A2, SLC7A6, SLC7A8, SLC38A5, SLC25A29, SLC38A10, SLC7A3, SLC7A10, SLC1A5, SLC1A4, SLC36A4, SLC7A5, SLC36A2, SLC38A8, SLC32A1, SLC43A2, SLC3A2, SLC6A17, SLC36A1, SLC38A4, SLC7A4, SLC6A12,
SLC6A20, SLC7A7, SLC43A1, PDPN, SH3BP4, SLC7A2, SLC25A44, SLC38A9, SLC6A18, SLC6A6, SLC38A1, SLC38A11, SLC7A13, SLC7A14, SLC6A15, SLC38A3, SLC16A10, SLC3A1, SLC7A9, SLC7A11, SLC38A6, SLC6A19

Gene set: amino acid transport
The directed movement of amino acids, organic acids containing one or more amino substituents, into, out of or within a cell, or between cells, by means of some agent such as a transporter or pore. (Gene Ontology, GO_0006865)
Link: http://amigo.geneontology.org/amigo/term/GO_0006865
